Abnormal Physiological Response To Xenobiotic MP:0008872
Mus musculus, Enrichr library MGI Mammalian Phenotype Level 4 2024

Set type: genes associated with a phenotype
Resource: http://www.informatics.jax.org/

Genes (72):
Hprt1, Gabra1, Mir379, Grin1, Gstm1, Ghsr, Vav2, THUMPD3-AS1, Esr1, Tgfb1, Kcne3, Agtr1a, Cacna1a, Ier3, Eif2b5, Gata1, Trpv1, Tlr5, Smad3, Asic3, Cyp1a2, Slc4a8, Tacr1, Slc4a1, Ryr1,
Ucp1, Mir451a, Park7, Slc6a2, Slc22a1, Cyp2e1, Kcnq3, Nts, Cdk5r1, Slc6a3, Adrb3, F2rl1, Gpr55, Best2, Asah1, Ptger3, Nfe2l2, Nos1, Cckbr, Ncor2, Drd3, Slc12a3, Ptger1, Ank2, Pofut2,
Taar1, Nherf1, Abcc9, Acvrl1, Smpd1, Trim32, Ido1, Mir144, Ppp1r1b, Egln3, Npsr1, Egr1, Ache, Mpg, Nr3c1, Adrb1, Mapk9, Trp53, Klhl3, Il4, Nr1i2, Ccr7
